Disease: Perrault syndrome
Species: Mus musculus
Database: Rat Genome Database disease ontology annotations
Description: A syndrome that is characterized by sensorineural hearing loss and ovarian failure.
Identifier: DOID:0050857
Parent terms: is a autosomal recessive disease; is a gonadal dysgenesis; is a syndrome; is a Deafness
Child terms with annotated genes: Perrault syndrome 7 (1); Perrault syndrome 2 (1); Perrault syndrome 6 (1); Perrault Syndrome 5 (1); Perrault Syndrome 3 (1); Perrault Syndrome 1 (7); Perrault Syndrome 4 (1)
Evidence codes: IAGP association of genotype and phenotype; ISO sequence orthology

Genes annotated directly (5):
- Hsd17b4 (hydroxysteroid (17-beta) dehydrogenase 4): ISO from ClinVar PMID:10400999
- Twnk (twinkle mtDNA helicase): ISO from ClinVar PMID:25355836
- Hars2 (histidyl-tRNA synthetase 2): ISO from ClinVar PMID:21464306
- Lars2 (leucyl-tRNA synthetase, mitochondrial): ISO from ClinVar PMID:23541342
- Clpp (caseinolytic mitochondrial matrix peptidase proteolytic subunit): IAGP from MouseDO

Further genes annotated to more specific terms (6):
Gpn2, Fbn1, Mrpl49, Dap3, Fshr, Eral1
